Organism: Gallus gallus
Source: Gene Ontology annotations
Aspect: biological process
Evidence codes: IBA biological aspect of ancestor; IEA electronic annotation; IMP mutant phenotype

Genes annotated directly (5):
- EREG (epiregulin): involved in, IEA
- FOXO4 (forkhead box O4): involved in, IEA
- HEY1 (hes related family bHLH transcription factor with YRPW motif 1): involved in, IEA
- NOG (noggin): involved in, IMP PMID:22683258
- RBPMS2 (RNA binding protein, mRNA processing factor 2): involved in, IMP PMID:22683258; IMP PMID:25064856; IBA; IEA

Further genes annotated to more specific terms (6):
- NFATC3 (nuclear factor of activated T-cells 3)
- NFATC1 (nuclear factor of activated T-cells 1)
- PDCD4 (programmed cell death 4)
- DNMT1 (DNA methyltransferase 1)
- NFATC2 (nuclear factor of activated T-cells 2)
- SHH (sonic hedgehog)

GO term: negative regulation of smooth muscle cell differentiation
Any process that stops, prevents, or reduces the frequency, rate or extent of smooth muscle cell differentiation.
Identifier: GO:0051151
Synonyms: down regulation of smooth muscle cell differentiation; down-regulation of smooth muscle cell differentiation; downregulation of smooth muscle cell differentiation
Parent terms: is a negative regulation of muscle cell differentiation; is a regulation of smooth muscle cell differentiation
Regulates: negatively regulates smooth muscle cell differentiation
Child terms with annotated genes: negative regulation of vascular associated smooth muscle cell differentiation (5); negative regulation of ureter smooth muscle cell differentiation (1); negative regulation of kidney smooth muscle cell differentiation (1)
